# Abnormal circulating IgM concentration

Organism: Homo sapiens
Source: Human Phenotype Ontology gene annotations

An abnormal deviation from normal levels of IgM immunoglobulin in blood.

Genes with this phenotype in their diseases (3):
- ALG12 (ALG12 alpha-1,6-mannosyltransferase): ALG12-CDG (ORPHA:79324, occasional)
- ITPR3 (inositol 1,4,5-trisphosphate receptor type 3): immunodeficiency 133 (OMIM:621254, 2/4)
- POMP (proteasome maturation protein): proteasome-associated autoinflammatory syndrome 2 (OMIM:618048, 2/2)

Genes in whose patients this phenotype was looked for and not seen (12):
- ZAP70 (zeta chain of T cell receptor associated protein kinase 70): combined immunodeficiency due to ZAP70 deficiency (OMIM:269840, 0/2)
- WAS : Wiskott-Aldrich syndrome (OMIM:301000, 0/1)
- NBN : Nijmegen breakage syndrome (OMIM:251260, 0/1)
- PDCD1 (programmed cell death 1): autoimmune disease with susceptibility to mycobacterium tuberculosis (OMIM:621004, 0/1)
- IKZF2 : ICHAD syndrome (OMIM:621234, 0/2)
- IKBKG : ectodermal dysplasia and immunodeficiency 1 (OMIM:300291, 0/1)
- B2M (beta-2-microglobulin): hypoproteinemia, hypercatabolic (OMIM:241600, 0/2)
- NHEJ1 : Cernunnos-XLF deficiency (OMIM:611291, 0/3)
- MAN2B2 (mannosidase alpha class 2B member 2): Congenital disorder of glycosylation, type 1EE (OMIM:621140, 0/1)
- POLD3 (DNA polymerase delta 3, accessory subunit): immunodeficiency 122 (OMIM:620869, 0/2)
- SPINK5 (serine peptidase inhibitor Kazal type 5): Netherton syndrome (OMIM:256500, 0/5)
- CD40LG : hyper-IgM syndrome type 1 (OMIM:308230, 0/5)

Further genes annotated to more specific terms (117):
ADA, ADA2, AICDA, AK2, ARHGEF1, ATP6AP1, BACH2, BLM, BLNK, BTK, CARD11, CASP10, CASP8, CBLB, CD19, CD247, CD3E, CD40, CD40LG, CD79B, CNBP, COPZ1, CTLA4, DMRT2, DNMT3B,
DOCK11, DOCK8, EXTL3, FAS, FASLG, FNIP1, GPR35, ICOS, IFNGR1, IGHG2, IGKC, IGLL1, IKBKG, IKZF2, IL12A, IL12RB1, IL2RG, IL6R, IL6ST, IRF2BP2, IRF4, IRF5, IVNS1ABP, JAK3, KLHDC8B,
KNSTRN, LAMTOR2, LCK, LIG1, LRBA, LYN, MAP3K14, MMEL1, MOGS, MST1, MYD88, NAE1, NBN, NFKB2, NFKBIA, NHEJ1, NSMCE3, ORAI1, OTULIN, PGM3, PIGT, PIK3CD, PIK3CG, PIK3R1, PLCG2,
POLD1, POLE, POU2AF1, PRIM1, PTPRC, RAC2, RAG1, RAG2, RASGRP1, RFX5, RFXAP, RNF168, RNU6ATAC, SASH3, SEC61A1, SEMA4D, SH2D1A, SH3KBP1, SIK3, SPI1, SPIB, SPPL2A, STAT2, STIM1, SYK,
TCF3, TCF4, TCN2, TNFRSF11A, TNFRSF13C, TNFSF15, TNPO3, TOM1, TOP2B, TPP2, TRAF3, TYMS, UNG, VPS33A, WAS, XIAP, ZBTB24

Identifier: HP:0410243
Synonyms: Abnormal circulating IgM level; Abnormal IgM level in blood
Parent terms: is a Abnormal circulating immunoglobulin concentration
Child terms with annotated genes: Decreased circulating IgM concentration (85); Increased circulating IgM concentration (41)
